Transcription factor: TBX5 (T-box transcription factor 5)
Species: Homo sapiens
Database: DoRothEA, low-confidence levels D and E
Confidence scale: A (highest, curated) to E (lowest, predicted from motifs or co-expression)

Confidence E, positive mode of regulation (466):
NOL7, PAX6, TNFRSF13B, JAGN1, KRTAP5-1, NMT2, HAPLN1, OTOA, PRTN3, NPW, PRR36, RIPOR2, TADA3, WNT2, SLC30A3, IFT140, PDSS1, MED15, TMC2, VMAC, ADGRE5, RASSF2, CSRP3, DSC1, TNNT2,
HPS4, SPATA21, CFAP298, CCM2L, TNRC18, ZSCAN10, WDR37, CACNA2D4, ABCC1, NMRK2, HADHA, FLT1, ANKRD28, MTTP, KIF1B, SLC46A1, SLC25A22, TNFRSF17, ZNF317, WHR1, TCEANC, DCLRE1C, TMC7, LETM1, FRMD4A,
SMPD1, PLD6, TAOK1, APBA3, MYO15A, THOP1, DENND5B, PPIL2, NUCB2, BDNF, BCL2L13, ZRSR2, SUGP2, THTPA, MYLK2, ELFN1, APBB1, RPL32, GSTT2B, PRM3, TMEM129, DDI2, CHID1, ZFP57, FOXA2,
HIVEP1, GPRC5A, MANSC4, PRDM6, GPD1L, N4BP2L2, CCDC73, MMP26, C16orf54, MYH6, SZRD1, FBXO42, BORCS8-MEF2B, TMEM219, CYTH3, PRKAR1B, NSUN2, RRM1, KIF13A, TMEM184A, DAGLB, ITGA8, TINF2, NSD2, TECRL,
LY6G6C, ATP2A1, TM4SF5, EPHA7, CHST12, TGFBR3L, UPF1, RPL27A, DMGDH, ZG16, EDDM3B, CLEC4A, GJA5, UTP6, MYL11, VWDE, XKR8, MYOM3, FGR, IPO7, COMP, CPZ, AFAP1, EARS2, RNASE6,
ZAR1L, AKR1C1, IDUA, SELENOM, SMARCA4, EVA1C, SLC23A2, BCR, LDB2, ZNF232, C1QL3, EQTN, KDM1B, HPCAL1, CRNKL1, WRN, PLCB4, TNFRSF9, SLC2A5, NHERF2, ABR, RTBDN, GRPR, TRIM63, MYL4,
MIER2, MPRIP, MTRNR2L4, ZNF385B, SMIM22, OR2C1, TCF21, OR1E1, NPPA, SGSM2, TNFRSF8, UMOD, ARHGEF10L, TUSC3, SERPINF2, TAF4B, MASP1, MICAL2, UPB1, TMEM40, MASP2, FASTKD5, MYZAP, CLN3, DOCK8-AS1,
C1QTNF7, PDLIM2, DNMT1, HLA-DRB1, SCIMP, MICAL3, ZCCHC4, ZNF441, CEP85, LUC7L, ERC1, ATRAID, TRPV2, DDX39A, ASXL2, CGREF1, DEFB119, PRKG2, ATP5IF1, LMNB2, VPS13D, BMP2, DEPDC5, BRD10, CHCHD10,
DSG1, FOCAD, DOCK8, PLB1, USHBP1, POLN, NCBP3, ERAL1, TNN, OR52E8, SMIM24, ARHGAP17, BRME1, SLC25A52, MRI1, CCDC27, PDLIM3, PCSK4, VCX3A, NAA60, VCX, UBOX5, CALML3, KCNQ1, ACER2,
ZC3H7A, ZBTB8A, HADHB, GRIP2, SAMD11, OR7E24, LDLR, GLOD4, TRIP10, ZNF500, RAB11FIP4, DECR2, SLC25A33, DEFB135, RCAN3, NAV2, CELA3A, BEND7, PLK5, ZNF91, LORICRIN, PNPLA2, NT5DC2, PEX14, RADIL,
PRAG1, LGALS9B, KANK1, ACTL9, TNFRSF19, RUSF1, TXNRD2, GPR78, SAT2, LDHC, GRM7, RANGRF, IL3RA, CEP192, ZMYM2, HNRNPC, NFATC2IP, ZNF266, KCNJ11, UQCRC2, SCARA5, HOXA3, CAMSAP3, CARS1, KCTD13,
DNMT3B, PDZD2, SIRT3, CHEK2, RNF138, GGCT, CTNS, KDM4C, GPR143, MAL, ENPEP, CLEC4G, CCL25, KIF17, KSR1, AZU1, HERC2, SMTNL2, THOC5, DAND5, TMEM80, TOPORS, NFATC4, NIPA2, TM6SF2,
PPARG, AADACL3, MICALL2, BMP5, H2BC5, AP1B1, USE1, ARHGAP45, OR10A2, SYT9, SLC7A1, ABHD3, NKX2-5, FSCN1, COL28A1, CEP89, SERPINB6, SALL2, TMPRSS9, FRMD5, DAPK3, BMP10, SH3BP5, LTA, FAM9B,
MTPAP, GZMM, LZTS1, KANK2, CYP4F11, CASTOR1, GRIN3B, MICB, SPATA31H1, IAPP, IGF2, OSBPL10, CFAP74, OR10H5, ONECUT3, EIF2AK1, LDAF1, HP1BP3, FAM131C, TNNI3, PDCD6, CDH18, CHD5, ITGA9, THUMPD1,
R3HDM4, MYBPC3, HSH2D, DGCR2, VPREB1, MYOCD, PLA2G5, IDH3B, PABPN1, TSPAN16, CDRT15L2, ALDH4A1, KPNA6, MTMR3, TIAM1, CIB3, OTUD3, MYL7, GLIS2, ADRB1, CEP20, MSGN1, DVL2, PRKCSH, CCDC154,
TCN2, TJP3, GREB1, CES1, TCF3, SREBF1, CACNB2, MTMR14, USP18, VGLL4, SFTPB, CCDC144A, SLC17A2, ANKRD1, WDR35, VCX3B, EVI2A, EMC1, OSBPL1A, TTLL3, FHIP2B, VARS2, OTOG, CNOT10, CALML6,
MRTFB, TMTC1, SINHCAF, EIPR1, MISP, BRD4, GATA4, DHRS7B, GPR33, CIDEC, BICDL2, LPAR5, PPARGC1A, TMEM236, APOBEC1, KIF13B, PNP, TPST2, INS-IGF2, VSTM4, SARM1, SPIRE1, BANF2, SNX10, TBX4,
TNFRSF10B, TRIM34, ADTRP, ENTREP2, RAB3D, FUT6, DCDC1, ANKS3, NIPAL3, NCOR1, COMT, VAMP1, LAG3, FBN3, CELA3B, RGS12, WDTC1, SLC35E2B, TBC1D14, SEZ6, WRAP53, OLAH, SLC2A14, SPATA13, RNF151,
LSM2, SEC14L5, ANKLE1, PRKAR2B, CDKN2A, HRH1, GPSM3, FOXF2, MTCL1, EPN2, HNRNPCL1, TAOK2, NEURL4, TMIGD2, EXOSC10, DCTN6
